# negative regulation of centrosome duplication

Organism: Rattus norvegicus
Source: Gene Ontology annotations
Aspect: biological process
Evidence codes: IEA electronic annotation; IMP mutant phenotype; ISO sequence orthology; ISS sequence or structural similarity

Any process that decreases the frequency, rate or extent of centrosome duplication. Centrosome duplication is the replication of a centrosome, a structure comprised of a pair of centrioles and peri-centriolar material from which a microtubule spindle apparatus is organized.

Genes annotated directly (6):
- Ccnf (cyclin F): acts upstream of or within, ISO | involved in, ISS; IEA; ISO
- Cenatac (centrosomal AT-AC splicing factor): involved in, IEA; ISO
- Kifc1 (kinesin family member C1): acts upstream of or within, ISO
- Npm1 (nucleophosmin 1): involved in, ISO
- Nubp1 (NUBP iron-sulfur cluster assembly factor 1): acts upstream of or within, ISO
- Tmem67 (transmembrane protein 67): involved in, IMP PMID:19515853; ISO

Further genes annotated to more specific terms (6):
Trim37 Kat2a Saxo6 Rbm14 Kat2b Cdk5rap2

Identifier: GO:0010826
Parent terms: is a regulation of centrosome duplication; is a negative regulation of centrosome cycle
Regulates: negatively regulates centrosome duplication
Child terms with annotated genes: negative regulation of centriole replication (6)
